Term: hypohidrotic ectodermal dysplasia
Species: Homo sapiens
Database: DISEASES (Jensen lab), knowledge channel; confidence from 1 to 5
Description: An ectodermal dysplasia that is characterized by malformation of ectodermal (skin, hair, teeth and sweat glands) structures including hypotrichosis (sparseness of scalp and body hair), hypohidrosis (reduced ability to sweat), and hypodontia (congenital absence of teeth).
Identifier: DOID:14793
Parent terms: is a hypohidrosis; is a anodontia; is a ectodermal dysplasia; is a hypotrichosis
Child terms with annotated genes: ectodermal dysplasia and immune deficiency (2)

Genes annotated directly: confidence 5, MedlinePlus (4):
- EDA (ectodysplasin A)
- EDAR (ectodysplasin A receptor)
- EDARADD (EDAR associated via death domain)
- WNT10A (Wnt family member 10A)

Further genes annotated to more specific terms (2):
IKBKG, NFKBIA
